Organism: Homo sapiens
Source: Enrichr library Rummagene transcription factors
Set type: gene sets mined from supplementary tables of open-access papers
Resource: https://rummagene.com/

Genes (99):
- ABHD5 (abhydrolase domain containing 5, lysophosphatidic acid acyltransferase)
- ACTN1 (actinin alpha 1)
- AHCTF1 (AT-hook containing transcription factor 1)
- ANKRD13A (ankyrin repeat domain 13A)
- AOC2 (amine oxidase copper containing 2)
- ARAP3 (ArfGAP with RhoGAP domain, ankyrin repeat and PH domain 3)
- ARHGAP25 (Rho GTPase activating protein 25)
- ARHGAP27 (Rho GTPase activating protein 27)
- ATG16L2 (autophagy related 16 like 2)
- BEST1 (bestrophin 1)
- C5AR2 (complement C5a receptor 2)
- CANT1 (calcium activated nucleotidase 1)
- CASC3 (CASC3 exon junction complex subunit)
- CASS4 (Cas scaffold protein family member 4)
- CCDC125 (coiled-coil domain containing 125)
- CD46 (CD46 molecule)
- CEP63 (centrosomal protein 63)
- CFAP92 (cilia and flagella associated protein 92 (putative))
- CPPED1 (calcineurin like phosphoesterase domain containing 1)
- CSF2RB (colony stimulating factor 2 receptor subunit beta)
- CSNK1G2 (casein kinase 1 gamma 2)
- CTBS (chitobiase)
- CXCR2 (C-X-C motif chemokine receptor 2)
- DENND3 (DENN domain containing 3)
- DENND5A (DENN domain containing 5A)
- DHX34 (DExH-box helicase 34)
- DOCK5 (dedicator of cytokinesis 5)
- DYNC1LI1 (dynein cytoplasmic 1 light intermediate chain 1)
- ELL (elongation factor for RNA polymerase II)
- EPS15L1 (epidermal growth factor receptor pathway substrate 15 like 1)
- F11R (F11 receptor)
- FMNL1 (formin like 1)
- FOXO4 (forkhead box O4)
- GLT1D1 (glycosyltransferase 1 domain containing 1)
- GMIP (GEM interacting protein)
- HAL (histidine ammonia-lyase)
- HSDL2 (hydroxysteroid dehydrogenase like 2)
- INKA2 (inka box actin regulator 2)
- ITM2B (integral membrane protein 2B)
- LAMP2 (lysosome associated membrane protein 2)
- LRP10 (LDL receptor related protein 10)
- LRRC4 (leucine rich repeat containing 4)
- MAP2K4 (mitogen-activated protein kinase kinase 4)
- MARK2 (microtubule affinity regulating kinase 2)
- MBD6 (methyl-CpG binding domain protein 6)
- MED25 (mediator complex subunit 25)
- MSL1 (MSL complex subunit 1)
- NDE1 (nudE neurodevelopment protein 1)
- NDEL1 (nudE neurodevelopment protein 1 like 1)
- NEDD9 (neural precursor cell expressed, developmentally down-regulated 9)
- NPEPPS (aminopeptidase puromycin sensitive)
- NUMB (NUMB endocytic adaptor protein)
- OAZ2 (ornithine decarboxylase antizyme 2)
- OSBPL2 (oxysterol binding protein like 2)
- OSGIN2 (oxidative stress induced growth inhibitor family member 2)
- PACSIN2 (protein kinase C and casein kinase substrate in neurons 2)
- PANX2 (pannexin 2)
- PBX2 (PBX homeobox 2)
- PHF20L1 (PHD finger protein 20 like 1)
- PIP4P2 (phosphatidylinositol-4,5-bisphosphate 4-phosphatase 2)
- PPP1R18 (protein phosphatase 1 regulatory subunit 18)
- PPP4R1 (protein phosphatase 4 regulatory subunit 1)
- PREX1 (phosphatidylinositol-3,4,5-trisphosphate dependent Rac exchange factor 1)
- RAF1 (Raf-1 proto-oncogene, serine/threonine kinase)
- RASSF3 (Ras association domain family member 3)
- REPS2 (RALBP1 associated Eps domain containing 2)
- RGL2 (ral guanine nucleotide dissociation stimulator like 2)
- RNF149 (ring finger protein 149)
- SEC14L1 (SEC14 like lipid binding 1)
- SLC44A2 (solute carrier family 44 member 2 (CTL2 blood group))
- SLC45A4 (solute carrier family 45 member 4)
- SLC6A6 (solute carrier family 6 member 6)
- SOD2 (superoxide dismutase 2)
- SPAG9 (sperm associated antigen 9)
- ST6GALNAC2 (ST6 N-acetylgalactosaminide alpha-2,6-sialyltransferase 2)
- STK40 (serine/threonine kinase 40)
- STX3 (syntaxin 3)
- SUDS3 (SIN3A corepressor complex component SDS3)
- SUSD6 (sushi domain containing 6)
- TFE3 (transcription factor binding to IGHM enhancer 3)
- TMCC1 (transmembrane and coiled-coil domain family 1)
- TMEM154 (transmembrane protein 154)
- TMEM43 (transmembrane protein 43)
- TMEM71 (transmembrane protein 71)
- TNFRSF10A (TNF receptor superfamily member 10a)
- TNFRSF10B (TNF receptor superfamily member 10b)
- TNFRSF10C (TNF receptor superfamily member 10c)
- TNFRSF10D (TNF receptor superfamily member 10d)
- TREML2 (triggering receptor expressed on myeloid cells like 2)
- UIMC1 (ubiquitin interaction motif containing 1)
- USP4 (ubiquitin specific peptidase 4)
- VMP1 (vacuole membrane protein 1)
- WAC (WW domain containing adaptor with coiled-coil)
- WBP2 (WW domain binding protein 2)
- WIPF2 (WAS/WASL interacting protein family member 2)
- WWP2 (WW domain containing E3 ubiquitin protein ligase 2)
- XKR8 (XK related 8)
- XPO6 (exportin 6)
- ZDHHC18 (zDHHC palmitoyltransferase 18)

Gene list: PMC4580625-pone.0138726.s006.xlsx-Immune Molecular modules-PBX2 Mod PBX2
Study: PMC4580625
